Disease: Parasagittal Meningioma
Species: Homo sapiens
Database: DisGeNET, curated associations
UMLS: C0751304
Class: Neoplastic Process

Associated genes (12):
- AKT1 (AKT serine/threonine kinase 1): score 0.30; CTD; 1 papers
- ALAD (aminolevulinate dehydratase): score 0.30; CTD; 1 papers
- CST3 (cystatin C): score 0.30; CTD; 1 papers
- CSTB (cystatin B): score 0.30; CTD; 1 papers
- CTSL (cathepsin L): score 0.30; CTD; 1 papers
- HES1 (hes family bHLH transcription factor 1): score 0.30; CTD; 1 papers
- NF2 (NF2, moesin-ezrin-radixin like (MERLIN) tumor suppressor): score 0.30; CTD; 1 papers
- PGR (progesterone receptor): score 0.30; CTD; 3 papers
- PTEN (phosphatase and tensin homolog): score 0.30; CTD; 1 papers
- SMO (smoothened, frizzled class receptor): score 0.30; CTD; 1 papers
- MLLT10 (MLLT10 histone lysine methyltransferase DOT1L cofactor): score 0.30; CTD; 1 papers
- BAP1 (BRCA1 associated deubiquitinase 1): score 0.30; CTD; 1 papers
